isolated aniridia
Homo sapiens, GenCC gene-disease validity submissions

Identifier: MONDO:0007119

Genes (3):
- FOXC1 (forkhead box C1): supportive (autosomal dominant, Orphanet) PMID:19279310 PMID:27124303
- PAX6 (paired box 6): supportive (autosomal dominant, Orphanet) PMID:9138149 PMID:20301534
- TRIM44 (TRIM family member 44): supportive (autosomal dominant, Orphanet) PMID:26394807
